GO term: methyl indole-3-acetate esterase activity
Species: Arabidopsis thaliana
Database: Gene Ontology annotations
Description: Catalysis of the reaction: H2O + methyl (indol-3-yl)acetate = (indol-3-yl)acetate + H+ + methanol.
Identifier: GO:0080030
Synonyms: indole-3-Acetic acid methyl ester esterase activity; MeIAA esterase activity; Methyl IAA esterase activity
Parent terms: is a carboxylic ester hydrolase activity
Aspect: molecular function
Evidence codes: IBA biological aspect of ancestor; IDA direct assay; IEA electronic annotation

Genes annotated directly (8):
- MES16 (methyl esterase 16): enables, IDA PMID:18467465; IBA; IEA
- MES18 (methyl esterase 18): enables, IDA PMID:18467465; IBA; IEA
- MES9 (methyl esterase 9): enables, IDA PMID:18467465; IBA; IEA
- MES7 (methyl esterase 7): enables, IDA PMID:18467465; IBA; IEA
- MES17 (methyl esterase 17): enables, IDA PMID:18467465; IBA; IEA
- MES3 (methyl esterase 3): enables, IDA PMID:18467465; IBA; IEA
- ACL (acetone-cyanohydrin lyase): enables, IDA PMID:18467465; IBA; IEA
- MES1 (methyl esterase 1): enables, IDA PMID:18467465; IBA; IEA

Genes annotated directly: enables, IBA; IEA (5):
MES12, MES15, MES14, MES13, MES11

Genes annotated directly: enables, IBA (6):
MES10 MES19 MES4 MES5 MES6 MES8
